# Hypoparathyroidism

Organism: Homo sapiens
Source: Enrichr library DisGeNET
Set type: genes associated with a disease
Resource: https://www.disgenet.org

Genes (44):
- UFD1 (ubiquitin recognition factor in ER associated degradation 1)
- FGF23 (fibroblast growth factor 23)
- PTH (parathyroid hormone)
- GP1BB (glycoprotein Ib platelet subunit beta)
- ATP7B (ATPase copper transporting beta)
- QRSL1 (glutaminyl-tRNA amidotransferase subunit QRSL1)
- NUDT11 (nudix hydrolase 11)
- JMJD1C (jumonji domain containing 1C)
- VDR (vitamin D receptor)
- STS (steroid sulfatase)
- TRIM13 (tripartite motif containing 13)
- TBX1 (T-box transcription factor 1)
- RREB1 (ras responsive element binding protein 1)
- AIRE (autoimmune regulator)
- PRKAR1A (protein kinase cAMP-dependent type I regulatory subunit alpha)
- ARR3 (arrestin 3)
- PTH1R (parathyroid hormone 1 receptor)
- HIRA (histone cell cycle regulator)
- GCM2 (GCM transcription factor 2)
- NR1I3 (nuclear receptor subfamily 1 group I member 3)
- FHL1 (four and a half LIM domains 1)
- AP2S1 (adaptor related protein complex 2 subunit sigma 1)
- COL4A5 (collagen type IV alpha 5 chain)
- PTRH1 (peptidyl-tRNA hydrolase 1 homolog)
- CXADR (CXADR cell adhesion molecule)
- CALCA (calcitonin related polypeptide alpha)
- SPG7 (SPG7 matrix AAA peptidase subunit, paraplegin)
- NLRP5 (NLR family pyrin domain containing 5)
- HSP90AA1 (heat shock protein 90 alpha family class A member 1)
- FAM111A (FAM111 trypsin like peptidase A)
- COMT (catechol-O-methyltransferase)
- TBCE (tubulin folding cofactor E)
- GATA3 (GATA binding protein 3)
- DGCR2 (DiGeorge syndrome critical region gene 2)
- CXADRP1 (CXADR pseudogene 1)
- PTHLH (parathyroid hormone like hormone)
- ARVCF (ARVCF delta catenin family member)
- SEC24C (SEC24 homolog C, COPII component)
- TRPM6 (transient receptor potential cation channel subfamily M member 6)
- DGCR (DiGeorge syndrome chromosome region)
- CASR (calcium sensing receptor)
- PTPN22 (protein tyrosine phosphatase non-receptor type 22)
- IRX5 (iroquois homeobox 5)
- SOX3 (SRY-box transcription factor 3)
